Organism: Aspergillus nidulans FGSC A4
Source: Gene Ontology annotations
Aspect: molecular function
Evidence codes: IBA biological aspect of ancestor; IEA electronic annotation

Genes annotated directly (1):
- ANIA_04294: enables, IBA; IEA

Genes annotated directly: enables, IEA (4):
ANIA_07873, ANIA_09408, pkiC, stcK

GO term: [acyl-carrier-protein] S-malonyltransferase activity
Catalysis of the reaction: malonyl-CoA + [acyl-carrier protein] = CoA + malonyl-[acyl-carrier protein].
Identifier: GO:0004314
Synonyms: [acyl-carrier protein] S-malonyltransferase activity; ACP S-malonyltransferase activity
Parent terms: is a S-malonyltransferase activity
